# negative regulation of neuromuscular junction development

Organism: Drosophila melanogaster
Source: Gene Ontology annotations
Aspect: biological process
Evidence codes: IMP mutant phenotype

Any process that stops, prevents or reduces the frequency, rate or extent of neuromuscular junction development.

Genes annotated directly (1):
- S6KL (S6 Kinase Like): involved in, IMP PMID:25748449

Further genes annotated to more specific terms (44):
ewg dbo mr Tao sgg stj spartin Rae1 Patr-1 gig Octbeta1R Nf1 raptor Strip LanA Itgbn Ube3a Mob2 Abl Fsn Fmr1 Src64B Liprin-gamma SkpA spas
plum Syp Mob4 Csk scb nanos hiw Src42A Dad WASp Cip4 Akt Fak unc-104 spict Galphao TBPH ena nwk

Identifier: GO:1904397
Synonyms: down regulation of neuromuscular junction development; down regulation of neuromuscular junction organization; down-regulation of neuromuscular junction development; down-regulation of neuromuscular junction organization; downregulation of neuromuscular junction development; downregulation of neuromuscular junction organization
Parent terms: is a regulation of neuromuscular junction development; is a negative regulation of synapse organization
Regulates: negatively regulates neuromuscular junction development
Child terms with annotated genes: negative regulation of synaptic assembly at neuromuscular junction (44)
